negative regulation of hippo signaling
Macaca mulatta, Gene Ontology annotations

Any process that stops, prevents, or reduces the frequency, rate or extent of hippo signaling.

Identifier: GO:0035331
Synonyms: negative regulation of hippo signaling pathway
Parent terms: is a regulation of hippo signaling; is a negative regulation of intracellular signal transduction
Regulates: negatively regulates hippo signaling
Aspect: biological process
Evidence codes: IBA biological aspect of ancestor; IEA electronic annotation

Genes annotated directly (2):
- STRIP2 (striatin interacting protein 2): involved in, IBA
- SLMAP (sarcolemma associated protein): involved in, IBA

Genes annotated directly: involved in, IEA (16):
MAPK14 WWC2 WWC1 MARK3 PPP2R1A VCP MOB4 MAP2K3 WWC3 STRN3 YAP1 SHANK2 SIKE1 CIT SRC SIRT1

Genes annotated directly: involved in, IBA; IEA (6):
LIMD1 STRIP1 STRN4 WTIP AJUBA DLG5
